glutathione transmembrane transporter activity
Homo sapiens, Gene Ontology annotations

Enables the transfer of glutathione, the tripeptide glutamylcysteinylglycine, from one side of a membrane to the other.

Identifier: GO:0034634
Parent terms: is a tripeptide transmembrane transporter activity; is a modified amino acid transmembrane transporter activity; is a sulfur compound transmembrane transporter activity
Aspect: molecular function
Evidence codes: IBA biological aspect of ancestor; IDA direct assay; IEA electronic annotation; IMP mutant phenotype; ISS sequence or structural similarity

Genes annotated directly (7):
- SLC13A3 (solute carrier family 13 member 3): enables, IDA (has target start location external side of plasma membrane; has target end location cytoplasmic side of plasma membrane) PMID:24247155
- SLC25A39 (solute carrier family 25 member 39): enables, IDA PMID:34707288; IDA PMID:35513392; IDA PMID:37917749; IDA PMID:38157846
- SLC25A40 (solute carrier family 25 member 40): enables, IMP PMID:34707288
- ABCC5 (ATP binding cassette subfamily C member 5): enables, IDA (occurs in basal plasma membrane; occurs in epithelial cell; has input S-(2,4-dinitrophenyl)glutathione; part of xenobiotic transport) PMID:10840050
- GJA1 (gap junction protein alpha 1): enables, IEA; ISS (occurs in astrocyte; part of xenobiotic transport) PMID:26200696
- ABCC4 (ATP binding cassette subfamily C member 4 (PEL blood group)): enables, IMP PMID:11856762
- ABCC1 (ATP binding cassette subfamily C member 1 (ABCC1 blood group)): enables, IBA; IEA; ISS (occurs in astrocyte; part of xenobiotic transport) PMID:26200696
